Relations of Homo sapiens SPAG6 in curated interaction databases, through Pathway Commons

SPAG6 interacts with ABCF1 (BioGRID) [PMID 26344197]; APP (BioGRID) [PMID 21832049]; C4BPA (BioGRID) [PMID 33961781]; GAPDH (IntAct/BioGRID) [PMID 30021884]; GNAO1 (BioGRID) [PMID 33961781]; HACD2 (BioGRID) [PMID 33961781]; KDM5C (BioGRID) [PMID 33961781]; MAX (BIND) [PMID 12808131]; MFSD4B (BioGRID) [PMID 33961781]; MT-ND1 (BioGRID) [PMID 33961781]; MTFP1 (BioGRID) [PMID 33961781]; MYC (BIND) [PMID 12808131]; NECTIN2 (BioGRID) [PMID 33961781]; NT5C3A (BioGRID) [PMID 33961781]; OCIAD1 (BioGRID) [PMID 33961781]; PCYOX1 (BioGRID) [PMID 33961781]; PRNP (BioGRID) [PMID 36543142]; PXMP2 (BioGRID) [PMID 33961781]; SGIP1 (BioGRID) [PMID 33961781]; SLC20A2 (BioGRID) [PMID 33961781]; SPAG16 (HPRD) [PMID 12391165]; SPRYD7 (BioGRID) [PMID 33961781]; TMEM242 (BioGRID) [PMID 33961781]; TMEM43 (BioGRID) [PMID 33961781]; TVP23C (BioGRID) [PMID 33961781].